# NME1

Organism: Homo sapiens
Source: Harmonizome dataset PhosphoSitePlus Substrates of Kinases
Set type: kinase
Association: substrate-kinase associations from low-throughput or high-throughput phosphoproteomics data
Measurement: association by data aggregation

NME/NM23 nucleoside diphosphate kinase 1. This gene (NME1) was identified because of its reduced mRNA transcript levels in highly metastatic cells. Nucleoside diphosphate kinase (NDK) exists as a hexamer composed of 'A' (encoded by this gene) and 'B' (encoded by NME2) isoforms. Mutations in this gene have been identified in aggressive neuroblastomas. Two transcript variants encoding different isoforms have been found for this gene. Co-transcription of this gene and the neighboring downstream gene (NME2) generates naturally-occurring transcripts (NME1-NME2), which encodes a fusion protein comprised of sequence sharing identity with each individual gene product. [provided by RefSeq, Jul 2008] (NCBI Entrez Gene Database, 4830)

Genes (2):
- KSR1 (kinase suppressor of ras 1)
- NME1 (NME/NM23 nucleoside diphosphate kinase 1)

Link: http://www.ncbi.nlm.nih.gov/gene/4830
